colon specific
Homo sapiens, miEAA, isomiRdb Tissue specific mature

microRNAs (2):
- hsa-miR-10395-5p
- hsa-miR-1470
